# traumatic brain injury

Organism: Danio rerio
Source: Alliance of Genome Resources disease annotations
Evidence codes: IEA electronic annotation

A brain disease that is characterized by brain dysfunction caused by an outside force, usually a violent blow to the head.

Associated genes (71):
- wnt3a (wingless-type MMTV integration site family, member 3A): marker via orthology, IEA based on Wnt3a (Rno)
- capn2a (calpain 2, (m/II) large subunit a): marker via orthology, IEA based on Capn2 (Rno)
- bida (BH3 interacting domain death agonist): marker via orthology, IEA based on Bid (Rno)
- gnal (G protein subunit alpha L): marker via orthology, IEA based on Gnal (Rno)
- drd2b (dopamine receptor D2b): marker via orthology, IEA based on Drd2 (Rno)
- ptger2a (prostaglandin E receptor 2a (subtype EP2)): implicated via orthology, IEA based on Ptger2 (Rno)
- ptgs2b (prostaglandin-endoperoxide synthase 2b): marker via orthology, IEA based on Ptgs2 (Rno)
- si:dkey-21h14.9 (si:dkey-21h14.9): marker via orthology, IEA based on Cd163 (Rno)
- zgc:153704 (zgc:153704): marker via orthology, IEA based on Lcn2 (Rno)
- il1b (interleukin 1, beta): marker via orthology, IEA based on Il1b (Rno)
- ngfb (nerve growth factor b (beta polypeptide)): implicated via orthology, IEA based on Ngf (Rno)
- gria1b (glutamate ionotropic receptor AMPA type subunit 1b): marker via orthology, IEA based on Gria1 (Rno)
- drd4b (dopamine receptor D4b): marker via orthology, IEA based on Drd4 (Rno)
- mmp2 (matrix metallopeptidase 2): marker via orthology, IEA based on Mmp2 (Rno)
- ctnnb1 (catenin beta 1): marker via orthology, IEA based on Ctnnb1 (Rno)
- nr3c1 (nuclear receptor subfamily 3, group C, member 1 (glucocorticoid receptor)): marker via orthology, IEA based on Nr3c1 (Rno)
- ptgdsb.2 (prostaglandin D2 synthase b, tandem duplicate 2): marker via orthology, IEA based on Lcn2 (Rno)
- ppp3r1a (protein phosphatase 3, regulatory subunit B, alpha a): marker via orthology, IEA based on Ppp3r1 (Rno)
- lcn15 (lipocalin 15): marker via orthology, IEA based on Lcn2 (Rno)
- tgfb1a (transforming growth factor, beta 1a): marker via orthology, IEA based on Tgfb1 (Rno)
- nox1 (NADPH oxidase 1): marker via orthology, IEA based on Nox1 (Rno)
- si:ch211-161n3.3 (si:ch211-161n3.3): marker via orthology, IEA based on Cd163 (Rno)
- ctnnb2 (catenin, beta 2): marker via orthology, IEA based on Ctnnb1 (Rno)
- c3a.4 (complement C3a, tandem duplicate 4): implicated via orthology, IEA based on C3 (Rno)
- il6 (interleukin 6 (interferon, beta 2)): implicated via orthology, IEA based on Il6 (Rno)
- casp8 (caspase 8, apoptosis-related cysteine peptidase): marker via orthology, IEA based on Casp8 (Rno)
- cxcl12a (C-X-C motif chemokine ligand 12a): marker via orthology, IEA based on Cxcl12 (Rno)
- ahr1a (aryl hydrocarbon receptor 1a): marker via orthology, IEA based on Ahr (Rno)
- bdnf (brain derived neurotrophic factor): marker via orthology, IEA based on Bdnf (Rno)
- cxcl12b (C-X-C motif chemokine ligand 12b): marker via orthology, IEA based on Cxcl12 (Rno)
- appb (amyloid beta precursor protein b): marker via orthology, IEA based on App (Rno) | implicated via orthology, IEA based on APP (Hsa)
- fto (FTO alpha-ketoglutarate dependent dioxygenase): marker via orthology, IEA based on Fto (Rno)
- ngfa (nerve growth factor a (beta polypeptide)): implicated via orthology, IEA based on Ngf (Rno)
- pycard (PYD and CARD domain containing): implicated via orthology, IEA based on Pycard (Rno)
- th (tyrosine hydroxylase): marker via orthology, IEA based on Th (Rno)
- casp3b (caspase 3, apoptosis-related cysteine peptidase b): marker via orthology, IEA based on Casp3 (Rno)
- cita (citron rho-interacting serine/threonine kinase a): marker via orthology, IEA based on Cit (Rno)
- ahr1b (aryl hydrocarbon receptor 1b): marker via orthology, IEA based on Ahr (Rno)
- fubp1 (far upstream element binding protein 1): marker via orthology, IEA based on Fubp1 (Rno)
- capn2b (calpain 2, (m/II) large subunit b): marker via orthology, IEA based on Capn2 (Rno)
- hsp90aa1.1 (heat shock protein 90 alpha family class A member 1, tandem duplicate 1): marker via orthology, IEA based on Hsp90aa1 (Rno)
- maptb (microtubule-associated protein tau b): implicated via orthology, IEA based on Mapt (Rno)
- tnfa (tumor necrosis factor a (TNF superfamily, member 2)): marker via orthology, IEA based on Tnf (Rno)
- casp3a (caspase 3, apoptosis-related cysteine peptidase a): marker via orthology, IEA based on Casp3 (Rno)
- drd4-rs (dopamine receptor D4 related sequence): marker via orthology, IEA based on Drd4 (Rno)
- appa (amyloid beta precursor protein a): marker via orthology, IEA based on App (Rno) | implicated via orthology, IEA based on APP (Hsa)
- ptgs1 (prostaglandin-endoperoxide synthase 1): marker via orthology, IEA based on Ptgs1 (Rno)
- capn2l (calpain 2, (m/II) large subunit, like): marker via orthology, IEA based on Capn2 (Rno)
- hsp90aa1.2 (heat shock protein 90 alpha family class A member 1, tandem duplicate 2): marker via orthology, IEA based on Hsp90aa1 (Rno)
- ptgs2a (prostaglandin-endoperoxide synthase 2a): marker via orthology, IEA based on Ptgs2 (Rno)
- sox2 (SRY-box transcription factor 2): marker via orthology, IEA based on Sox2 (Rno)
- capn1 (calpain 1): marker via orthology, IEA based on Capn1 (Rno)
- c3a.1 (complement C3a, tandem duplicate 1): implicated via orthology, IEA based on C3 (Rno)
- ntrk2a (neurotrophic tyrosine kinase, receptor, type 2a): marker via orthology, IEA based on Ntrk2 (Rno)
- tph2 (tryptophan hydroxylase 2 (tryptophan 5-monooxygenase)): marker via orthology, IEA based on Tph2 (Rno)
- c3a.2 (complement C3a, tandem duplicate 2): implicated via orthology, IEA based on C3 (Rno)
- pde10a (phosphodiesterase 10A): marker via orthology, IEA based on Pde10a (Rno)
- ccng1 (cyclin G1): marker via orthology, IEA based on Ccng1 (Rno)
- drd1b (dopamine receptor D1b): marker via orthology, IEA based on Drd1 (Rno)
- drd2a (dopamine receptor D2a): marker via orthology, IEA based on Drd2 (Rno)
- badb (BCL2 associated agonist of cell death b): marker via orthology, IEA based on Bad (Rno)
- pdyn (prodynorphin): marker via orthology, IEA based on Pdyn (Rno)
- si:ch211-66k16.27 (si:ch211-66k16.27): implicated via orthology, IEA based on Pycard (Rno)
- mettl14 (methyltransferase 14, N6-adenosine-methyltransferase non-catalytic subunit): marker via orthology, IEA based on Mettl14 (Rno)
- ptgdsa (prostaglandin D2 synthase a): marker via orthology, IEA based on Lcn2 (Rno)
- bada (BCL2 associated agonist of cell death a): marker via orthology, IEA based on Bad (Rno)
- adam10b (ADAM metallopeptidase domain 10b): marker via orthology, IEA based on Adam10 (Rno)
- nfe2l2a (nfe2 like bZIP transcription factor 2a): marker via orthology, IEA based on Nfe2l2 (Rno)
- gria1a (glutamate ionotropic receptor AMPA type subunit 1a): marker via orthology, IEA based on Gria1 (Rno)
- tp53 (tumor protein p53): implicated via orthology, IEA based on Tp53 (Rno)
- ppp3r1b (protein phosphatase 3 (formerly 2B), regulatory s1ubunit B, alpha isoform, b): marker via orthology, IEA based on Ppp3r1 (Rno), Ppp3r2 (Rno)

Identifier: DOID:0081292
Synonyms: Brain Trauma; brain traumas; TBI (Traumatic Brain Injury); Traumatic Brain Injuries; Traumatic Encephalopathies; traumatic encephalopathy
Parent terms: is a Brain Injuries
